Aspartylglycosaminuria
Homo sapiens, Enrichr library Rare Diseases AutoRIF Gene Lists

Set type: genes associated with a disease
Resource: https://amp.pharm.mssm.edu/geneshot/

Genes (26):
ACD, ACE, AGA, AMN, BTK, CD34, CLN3, CLN5, CPM, EGF, FOS, GAL, GFAP, HLA-A, IGF2R, KIT, LIF, M6PR, NAGA, NGLY1, NUCLEOLIN, OAT, RAN, SP1, TRIO,
UBC
